Gene set: TG(22:1(13Z)/20:3n6/22:6(4Z,7Z,10Z,13Z,16Z,19Z))
Species: Homo sapiens
Database: Harmonizome dataset HMDB Metabolites of Enzymes
Link: http://www.hmdb.ca/metabolites/HMDB51729
Set type: metabolite
Association: protein-metabolite associations by manual literature curation
Measurement: association by literature curation

Genes (34):
- APOA1 (apolipoprotein A1)
- APOA4 (apolipoprotein A4)
- APOA5 (apolipoprotein A5)
- APOB (apolipoprotein B)
- APOC3 (apolipoprotein C3)
- APOE (apolipoprotein E)
- CD36 (CD36 molecule (CD36 blood group))
- CEL (carboxyl ester lipase)
- CES1 (carboxylesterase 1)
- CETP (cholesteryl ester transfer protein)
- CPT1A (carnitine palmitoyltransferase 1A)
- CPT1B (carnitine palmitoyltransferase 1B)
- CPT2 (carnitine palmitoyltransferase 2)
- DGAT1 (diacylglycerol O-acyltransferase 1)
- DGAT2 (diacylglycerol O-acyltransferase 2)
- LIPA (lipase A, lysosomal acid type)
- LIPC (lipase C, hepatic type)
- LIPE (lipase E, hormone sensitive type)
- LIPF (lipase F, gastric type)
- LIPG (lipase G, endothelial type)
- LPL (lipoprotein lipase)
- MGLL (monoglyceride lipase)
- MOGAT1 (monoacylglycerol O-acyltransferase 1)
- MOGAT2 (monoacylglycerol O-acyltransferase 2)
- MOGAT3 (monoacylglycerol O-acyltransferase 3)
- MTTP (microsomal triglyceride transfer protein)
- P4HB (prolyl 4-hydroxylase subunit beta)
- PLB1 (phospholipase B1)
- PNLIP (pancreatic lipase)
- PNLIPRP1 (pancreatic lipase related protein 1)
- PNLIPRP2 (pancreatic lipase related protein 2 (gene/pseudogene))
- PNPLA3 (patatin like domain 3, 1-acylglycerol-3-phosphate O-acyltransferase)
- PNPLA4 (patatin like domain 4, phospholipase and triacylglycerol lipase)
- SLC27A1 (solute carrier family 27 member 1)
